Organism: Homo sapiens
Source: ChEA3, ARCHS4 co-expression library
Content: the 300 genes whose expression follows the factor's most closely across public RNA-seq samples

Co-expressed genes (300):
JUN, SOX2, HSP90AA1, RPL41, MSX1, RPL9, MT-ATP8, CHCHD3, HSPA1A, ID4, H4C3, TCEAL9, RPL31, RPS27, RPL34, HMGN2P4, MTATP8P2, UBL5, RPLP1, HSPE1, TMSB4XP4, COMMD6, SPON1, EFNB3, FABP7,
CDO1, SOX9, RPL30, FGFBP3, NBEAL1, RPL36, HTR2C, ELOB, FOXA2, CETN2, RPL37A, RPS29, TMEM256, TMEM258, NTN1, RPS14, ROMO1, ATP5ME, RPL21, APCDD1, SULF1, ATP5MF, SEM1, DYNLT2B, MRPL33,
MTCO3P12, RPL35A, KCNJ8, ANKRD36BP1, FZD3, TMA7, PET100, NBPF25P, EN2, ZNF503, PTCH1, DNAJB4, COX6B1, TREH, NDUFA3, TMSB15A, CCDC167, COX6C, FOXB1, PLXDC1, COXFA4, LMX1A, TPBG, NPAS3, TMEM132C,
RPL6, CKS2, CFAP210, FAM110D, RPL36A, NDUFB3, COX7A2, SULT1C4, HIGD1B, ARMC10, EMC3-AS1, RPL6P2, NDUFB1, NR2F2, RPS19, SNRPD2, RPL7, MORN2, CMC2, NDUFV3, UQCR10, SMIM26, PTMA, CSRP2, UBB,
CNPY1, RPL39, CENPK, PPT2-EGFL8, TMSB15B, KIF9, NBPF9, GEMIN6, ATOX1, LRRIQ1, SRP14, NDUFS5, SPC25, BEX3, HERC2P8, HERC2P5, MRPS21, ARL3, NDUFB4, IL18BP, SNRPB2, RPS27L, NDUFC1, FOXS1, INSC,
IGHD1-1, IGHD1-14, IGHD1-20, IGHD1-26, IGHD1-7, IGHD1OR15-1A, IGHD1OR15-1B, IGHD2-21, IGHD4-11, IGHD4-17, IGHD4-23, IGHD4-4, IGHD4OR15-4A, IGHD4OR15-4B, IGHD5-12, IGHD5-18, IGHD5-24, IGHD5-5, IGHD5OR15-5A, IGHD5OR15-5B, IGHD6-13, IGHD6-19, IGHD6-25, IGHD6-6, IGHD7-27,
IGHVIII-22-2, TRBD1, TRDD1, TRDD2, TRDD3, NMTRS-TGA3-1, TRIM60P10Y, ATP5MG, ELOCP4, FAU, RPL13A, IGHD3OR15-3A, IGHD3OR15-3B, ELOCP13, KRTAP5-14P, NDUFA2, TSPY21P, TCF7L1, SERF2, CCDC3, YWHAEP2, DPCD, ANAPC11, HEY2, TSPY16P,
MTND3P3, IGHD2OR15-2A, IGHD2OR15-2B, ATP5MC2, MORN5, MAP3K13, NR2F1, ELOCP9, CDY8P, TRPM3, SNRPG, UQCRQ, PLCE1, COX7C, TRMT112, NDUFA13, IFT22, AAMDC, PCLAF, PIPSL, GJC1, PMCH, ABCC9, AK6P1, MTND3P20,
SUMO2, SPRY1, FAM229B, RPS20, DMRTA2, RHOB, PCGF2, DNALI1, POLR2F, TMSB10, TOMM7, TIMM8B, OTX2, RPL23A, SLC51A, COX7B, LRRC9, SOX21, DTX4, SALL3, NME5, SNRPF, PFDN5, GTF2IP1, COX8A,
FOXQ1, OST4, MGST3, BTBD7P1, POU3F4, KLF2P2, IGKV2D-36, FZD10, COX5B, RPL23, CCNB3P1, CACHD1, ID3, FAM161A, EDNRB, HEY1, OPHN1, SCRG1, MRPS33, RPL37, RASSF10, PDGFRL, TJAP1, UQCRB, TCEAL7,
PLEKHA5, ELOCP10, ELOCP34, ORC6, EFCAB11, RPS26, RPS24, IFT43, PPP1R42, COX16, ATP5PD, FABP5, EIF4H, SLIT2, CRIPTOP1, RPL11, USP9YP24, NDUFA1, ADAMTS6, RPAIN, IGHVII-67-1, RPS28, SNRPD1, RPL17, BRK1P2,
PRR34, SOX1, HES5, H3-3A, ZFP36L1, RSPO2, RPL15, NEDD8, RPS23, CFAP144, MAP3K19, RNFT2, NDUFA12, CAPZB, GUCY1A2, ALDH7A1, MTATP8P1, SARNP, ARL6IP1P3, COL9A1, MSN, WDR1, HSP90AA2P, SULT1C2, HSBP1

Transcription factor: HES1 (hes family bHLH transcription factor 1)
